atrial fibrillation
Caenorhabditis elegans, Alliance of Genome Resources disease annotations

A heart conduction disease that is characterized by uncoordinated electrical activity in the heart's upper chambers (the atria), which causes the heartbeat to become fast and irregular and has symptoms palpitations, weakness, fatigue, lightheadedness, dizziness, confusion, shortness of breath and chest pain.

Identifier: DOID:0060224
Synonyms: A-fib; AFib; atrial fibrillations; auricular fibrillation; auricular fibrillations; persistent atrial fibrillation
Parent terms: is a heart conduction disease; is a Cardiac Arrhythmias
Child terms with annotated genes: familial atrial fibrillation (11)
Evidence codes: IEA electronic annotation

Associated genes (56):
- acn-1 (Inactive angiotensin-converting enzyme-related protein): implicated via orthology, IEA based on ACE (Hsa)
- asp-1 (Aspartic protease 1): marker via orthology, IEA based on REN (Hsa)
- asp-12 (Peptidase A1 domain-containing protein): marker via orthology, IEA based on REN (Hsa)
- asp-15 (Peptidase A1 domain-containing protein): marker via orthology, IEA based on REN (Hsa)
- asp-16 (Peptidase A1 domain-containing protein): marker via orthology, IEA based on REN (Hsa)
- asp-17 (Aspartic protease 17): marker via orthology, IEA based on REN (Hsa)
- asp-18 (Peptidase A1 domain-containing protein): marker via orthology, IEA based on REN (Hsa)
- asp-3 (Aspartic protease 3): marker via orthology, IEA based on REN (Hsa)
- asp-4 (Aspartic protease 4): marker via orthology, IEA based on REN (Hsa)
- asp-5 (Peptidase A1 domain-containing protein): marker via orthology, IEA based on REN (Hsa)
- asp-7 (Peptidase A1 domain-containing protein): marker via orthology, IEA based on REN (Hsa)
- C54D10.10 (BPTI/Kunitz inhibitor domain-containing protein): marker via orthology, IEA based on Tfpi (Rno)
- cand-1 (Cullin-associated NEDD8-dissociated protein 1): implicated via orthology, IEA based on CAND2 (Hsa)
- cki-2 (Cyclin-dependent kinase inhibitor domain-containing protein): marker via orthology, IEA based on CDKN1A (Hsa)
- elt-2 (Transcription factor elt-2): implicated via orthology, IEA based on GATA5 (Hsa)
- elt-4 (putative transcription factor elt-4): implicated via orthology, IEA based on GATA5 (Hsa)
- gpx-3 (Glutathione peroxidase 3): marker via orthology, IEA based on GPX3 (Hsa)
- gpx-4 (Glutathione peroxidase): marker via orthology, IEA based on GPX3 (Hsa)
- gpx-5 (Glutathione peroxidase): marker via orthology, IEA based on GPX3 (Hsa)
- gsnl-1 (Gelsolin-like protein 1): implicated via orthology, IEA based on GSN (Hsa)
- hif-1 (Hypoxia-inducible factor 1;PAS domain-containing protein): marker via orthology, IEA based on HIF1A (Hsa)
- hlh-10 (Helix-loop-helix protein 10): implicated via orthology, IEA based on TCF21 (Hsa)
- irk-1 (Inward rectifier potassium channel irk-1): implicated via orthology, IEA based on KCNJ5 (Hsa)
- irk-2 (Inward rectifier potassium channel irk-1): implicated via orthology, IEA based on KCNJ5 (Hsa) | marker via orthology, IEA based on KCNJ2 (Hsa)
- irk-3 (IRK_C domain-containing protein;Inward rectifier potassium channel C-terminal domain-containing protein): implicated via orthology, IEA based on KCNJ5 (Hsa)
- K03B8.6 (uncharacterized protein): marker via orthology, IEA based on MMP9 (Hsa)
- kqt-3 (Potassium voltage-gated channel subfamily KQT member 1): implicated via orthology, IEA based on KCNQ1 (Hsa)
- lim-7 (LIM/homeobox protein lim-7): implicated via orthology, IEA based on ISL1 (Hsa)
- mec-1 (BPTI/Kunitz inhibitor domain-containing protein;CRE-MEC-1 protein;Papilin): marker via orthology, IEA based on Tfpi (Rno)
- mlt-11 (Papilin): marker via orthology, IEA based on Tfpi (Rno)
- ncx-1 (Calx-beta domain-containing protein): implicated via orthology, IEA based on slc8a1a (Dre)
- ncx-2 (Calx-beta domain-containing protein;Sodium/calcium exchanger membrane region domain-containing protein): implicated via orthology, IEA based on slc8a1a (Dre)
- sax-3 (Protein sax-3): marker via orthology, IEA based on ROBO1 (Hsa)
- scav-1 (SCAVenger receptor (CD36 family) related): marker via orthology, IEA based on CD36 (Hsa)
- scav-2 (SCAVenger receptor (CD36 family) related): marker via orthology, IEA based on CD36 (Hsa)
- scav-3 (Sensory neuron membrane protein 2): marker via orthology, IEA based on CD36 (Hsa)
- scav-4 (SCAVenger receptor (CD36 family) related): marker via orthology, IEA based on CD36 (Hsa)
- scav-5 (SCAVenger receptor (CD36 family) related): marker via orthology, IEA based on CD36 (Hsa)
- scav-6 (SCAVenger receptor (CD36 family) related): marker via orthology, IEA based on CD36 (Hsa)
- slt-1 (Slit homolog 1 protein): marker via orthology, IEA based on SLIT2 (Hsa)
- sod-1 (Superoxide dismutase): marker via orthology, IEA based on SOD1 (Hsa)
- sod-5 (Superoxide dismutase): marker via orthology, IEA based on SOD1 (Hsa)
- srp-2 (Serpin domain-containing protein): marker via orthology, IEA based on SERPINE1 (Hsa) | implicated via orthology, IEA based on AGT (Hsa)
- srp-6 (Serpin domain-containing protein): implicated via orthology, IEA based on AGT (Hsa)
- srp-7 (Serpin domain-containing protein): implicated via orthology, IEA based on AGT (Hsa)
- srp-8 (Serpin domain-containing protein): marker via orthology, IEA based on SERPINE1 (Hsa) | implicated via orthology, IEA based on AGT (Hsa)
- T09B4.8 (Alanine--glyoxylate aminotransferase 2, mitochondrial): implicated via orthology, IEA based on AGXT2 (Hsa)
- tag-290 (BPTI/Kunitz inhibitor domain-containing protein): marker via orthology, IEA based on Tfpi (Rno)
- unc-22 (Twitchin;non-specific serine/threonine protein kinase): implicated via orthology, IEA based on ttn.2 (Dre)
- unc-44 (AO66 ankyrin;Ankyrin-2;Trans-sialidase;UNC-44;ZU5 domain-containing protein): implicated via orthology, IEA based on ANK2 (Hsa)
- ver-1 (Protein ver-1): marker via orthology, IEA based on FLT1 (Hsa)
- ver-3 (Tyrosine-protein kinase receptor ver-3): marker via orthology, IEA based on FLT1 (Hsa)
- ver-4 (Tyrosine-protein kinase receptor ver-4): marker via orthology, IEA based on FLT1 (Hsa)
- Y55F3BR.2 (BPTI/Kunitz inhibitor domain-containing protein;EB domain-containing protein): marker via orthology, IEA based on Tfpi (Rno)
- zmp-5 (Peptidase metallopeptidase domain-containing protein): implicated via orthology, IEA based on MMP1 (Hsa), MMP3 (Hsa) | marker via orthology, IEA based on MMP1 (Hsa), MMP2 (Hsa)
- zmp-6 (Peptidase metallopeptidase domain-containing protein): implicated via orthology, IEA based on MMP3 (Hsa)

Further genes annotated to more specific terms (7):
npp-8, mlc-5, zfh-2, mlc-6, shk-1, mlc-3, ceh-24
